Organism: Caenorhabditis elegans
Source: WormEnrichr library GO Molecular Function AutoRIF
Set type: genes linked to the term through PubMed papers that mention both

Genes (68):
- acr-16 (Acetylcholine receptor subunit alpha-type acr-16)
- acr-6 (AcetylCholine Receptor)
- acr-8 (AcetylCholine Receptor)
- bli-4 (Endoprotease bli-4)
- bra-1 (MYND-type domain-containing protein)
- bra-2 (MYND-type domain-containing protein)
- ceh-37 (Homeobox domain-containing protein;Homeobox protein ceh-37)
- ces-1 (C2H2-type domain-containing protein)
- che-13 (Intraflagellar transport protein che-13)
- che-14 (SSD domain-containing protein)
- cpl-1 (Cathepsin L-like)
- cps-6 (Endonuclease G, mitochondrial)
- crn-4 (3'-5' exonuclease crn-4)
- daf-10 (Intraflagellar transport protein 122 homolog)
- daf-16 (Forkhead box protein O)
- daf-19 (RFX-like transcription factor daf-19)
- deg-3 (Acetylcholine receptor subunit alpha-type deg-3)
- des-2 (Acetylcholine receptor DES-2-like protein;Acetylcholine receptor subunit alpha-type des-2)
- dop-3 (Dopamine receptor 3)
- egl-9 (Hypoxia-inducible factor prolyl hydroxylase)
- far-1 (Fatty-acid and retinol-binding protein 1)
- far-3 (Fatty-acid and retinol-binding protein 1)
- far-4 (DUF148 domain-containing protein)
- far-5 (Fatty-acid and retinol-binding protein 1)
- far-7 (Fatty Acid/Retinol binding protein)
- gon-14 (HAT C-terminal dimerization domain-containing protein)
- hal-3 (uncharacterized protein)
- him-17 (High Incidence of Males (increased X chromosome loss))
- hmg-5 (HMG box-containing protein 5)
- kap-1 (Kinesin-associated protein)
- klp-11 (Kinesin-like protein)
- klp-20 (Kinesin-like protein klp-20)
- lag-1 (Suppressor of hairless protein homolog)
- lag-2 (Protein lag-2)
- lbp-8 (Fatty acid-binding protein homolog 8)
- let-268 (Procollagen-lysine,2-oxoglutarate 5-dioxygenase)
- let-418 (Protein let-418)
- lin-13 (Zinc finger protein lin-13)
- lin-15B (Protein lin-15B)
- lin-26 (Transcription factor lin-26)
- lin-29 (C2H2-type domain-containing protein;Zinc finger transcription factor lin-29)
- lin-35 (Retinoblastoma-like protein homolog lin-35)
- lin-36 (Protein lin-36)
- mab-3 (Protein male abnormal 3)
- mes-2 (Histone-lysine N-methyltransferase mes-2)
- mes-4 (Histone-lysine N-methyltransferase mes-4)
- mes-6 (Polycomb protein mes-6)
- ncr-1 (NPC intracellular cholesterol transporter 1 homolog 1)
- nkat-1 (Aminotransferase class I/classII large domain-containing protein)
- nkat-3 (Aminotransferase class I/classII large domain-containing protein)
- osm-3 (Osmotic avoidance abnormal protein 3)
- osm-5 (Intraflagellar transport protein 88 homolog)
- osm-6 (Intraflagellar transport protein 52 C-terminal domain-containing protein)
- pgl-1 (Guanyl-specific ribonuclease pgl-1)
- pqn-41 (Polyglutamine-repeat protein pqn-41)
- rap-1 (Ras-related protein Rap-1)
- rpm-1 (E3 ubiquitin-protein ligase rpm-1)
- sek-1 (Dual specificity mitogen-activated protein kinase kinase sek-1)
- skn-1 (BZIP domain-containing protein;Protein skinhead-1)
- sop-2 (Polycomb protein sop-2;SAM domain-containing protein)
- sor-3 (Sop-2-related protein 3)
- tni-3 (Troponin I 3)
- trf-1 (TNF Receptor Associated Factor (TRAF) homolog)
- trr-1 (Transcription-associated protein 1)
- unc-27 (Troponin I 2)
- unc-37 (Transcription factor unc-37)
- unc-38 (Acetylcholine receptor subunit alpha-type unc-38)
- xol-1 (XO lethal protein 1)

Gene list: DNA secondary structure binding (GO:0000217)
